protein import into peroxisome matrix
Aspergillus nidulans FGSC A4, Gene Ontology annotations

The import of proteins into the peroxisomal matrix. A peroxisome targeting signal (PTS) binds to a soluble receptor protein in the cytosol, and the resulting complex then binds to a receptor protein in the peroxisome membrane and is imported. The cargo protein is then released into the peroxisome matrix.

Identifier: GO:0016558
Synonyms: peroxisome matrix protein import; protein transport to peroxisome matrix
Parent terms: is a peroxisomal membrane transport; is a protein transmembrane import into intracellular organelle; is a protein localization to peroxisome; is a establishment of protein localization to peroxisome
Child terms with annotated genes: protein import into peroxisome matrix, docking (6); protein import into peroxisome matrix, translocation (3)
Aspect: biological process
Evidence codes: IBA biological aspect of ancestor; IEA electronic annotation; ISO sequence orthology

Genes annotated directly (6):
- ANIA_03375 (DnaJ domain protein): involved in, IBA; IEA
- pex1 (AAA family ATPase peroxin 1): involved in, IBA
- pex10 (ubiquitin-protein ligase peroxin 10): involved in, IBA; IEA
- pex12 (ubiquitin-protein ligase peroxin 12): involved in, IEA | acts upstream of or within, ISO PMID:16978390
- pex6 (AAA family ATPase peroxin 6): involved in, IBA
- pex7 (protein pexG): involved in, IBA; IEA

Genes annotated directly: involved in, IEA (4):
- AN0122
- ANIA_04056 (protein pexB)
- ANIA_06258 (peroxisomal membrane protein PEX14)
- pex14 (putative peroxisomal membrane anchor protein (Pex14))

Further genes annotated to more specific terms (3):
ANIA_10215, pex13, pex20
